Organism: Homo sapiens
Source: Enrichr library Jensen COMPARTMENTS
Set type: proteins located in a subcellular compartment
Resource: http://compartments.jensenlab.org/

Genes (116):
AVIL, CAGE1, CARD8, ANGPT2, PMPCB, SPAG17, MICA, ADIRF, PIRT, FSTL3, RHD, TSPY1, ENG, GRHL2, ADAM12, PAPPA, RHOH, GRHL3, LSR, FLT1, DPP4, BMP5, TOR1B, AKTIP, FPR1,
AFF2, BIN3, ACHE, DCAF6, CD4, PGF, LGALS13, CLIC2, SNRNP40, ALDH18A1, PAPPA2, PTPN4, ELF3, INHA, NAMPT, ARHGAP9, OMP, CKM, PTPRE, NOD1, ITPRID2, TSC22D3, GLS2, TBXAS1, AMH,
MELTF, S100A5, ATP5F1A, PLA2G2A, HPD, NCAPG, NDUFA9, NVL, AFP, NUTM1, CSH1, GUCY2F, SERPINH1, HACD1, S100A8, ALB, OSCAR, CD40LG, DLG5, PPP1R10, TMEM245, PLAC1, ST8SIA4, PIGF, ZDHHC17,
RHCE, CD79A, ARVCF, ATP5MC3, R3HCC1L, GHR, RBMS1, PMPCA, ESX1, ABCC8, TNFRSF1A, MFAP2, LHX2, NFX1, CSH2, TSPY10, EDAR, OPRD1, NOTCH1, GDF15, C6, HSPD1, SORBS1, LARS1, INS,
DHX9, RNF216, MPZL1, VPS26C, VDAC1, PIWIL4, CENPV, CD248, GC, NTSR1, KCNJ11, SAMM50, SULT2A1, ADIPOQ, CAPZA1, SQOR

Gene set: Cell outer membrane
